Organism: Homo sapiens
Source: Alliance of Genome Resources disease annotations
Evidence codes: IAGP association of genotype and phenotype; IDA direct assay; IEA electronic annotation; IEP expression pattern

Associated genes (27):
- AKAP6 (A-kinase anchoring protein 6): implicated, IAGP PMID:29979793
- ASPM (assembly factor for spindle microtubules): marker, IEP PMID:24830737
- AURKA (aurora kinase A): marker, IEP PMID:18314619
- BRD7 (bromodomain containing 7): marker, IEP PMID:24198243
- CAP1 (cyclase associated actin cytoskeleton regulatory protein 1): implicated via orthology, IEA based on SRV2 (Sce)
- CAP2 (cyclase associated actin cytoskeleton regulatory protein 2): implicated via orthology, IEA based on SRV2 (Sce)
- CCNB1 (cyclin B1): marker, IEP PMID:19608149
- CCNG1 (cyclin G1): marker, IEP PMID:25981880
- CCR3 (C-C motif chemokine receptor 3): implicated, IAGP PMID:20103664
- DAXX (death domain associated protein): implicated, IDA PMID:23539629
- ERCC1 (ERCC excision repair 1, endonuclease non-catalytic subunit): implicated, IAGP PMID:18640939
- ERCC2 (ERCC excision repair 2, TFIIH core complex helicase subunit): implicated, IAGP PMID:19786980
- FUBP1 (far upstream element binding protein 1): marker, IEP PMID:29113212; IEP PMID:30008853
- GSTM1 (glutathione S-transferase mu 1): implicated, IAGP PMID:17084623
- GSTT1 (glutathione S-transferase theta 1): implicated, IAGP PMID:17084623
- H19 (H19 imprinted maternally expressed transcript): implicated, IAGP PMID:10690526
- KIF1B (kinesin family member 1B): implicated, IAGP PMID:25854172
- NME1 (NME/NM23 nucleoside diphosphate kinase 1): implicated, IAGP PMID:7622307
- NTM (neurotrimin): marker, IEP PMID:16115914
- PLK1 (polo like kinase 1): marker, IEP PMID:14970859
- PLK3 (polo like kinase 3): marker, IEP PMID:14970859
- PTGES (prostaglandin E synthase): marker, IEP PMID:17107625
- RUNX3 (RUNX family transcription factor 3): marker, IEP PMID:18937968
- SPARC (secreted protein acidic and cysteine rich): marker, IEP PMID:10502421
- SPINK1 (serine peptidase inhibitor Kazal type 1): marker, IEP PMID:15269150
- SRSF3 (serine and arginine rich splicing factor 3): marker, IEP PMID:23748175
- TAB2 (TGF-beta activated kinase 1 (MAP3K7) binding protein 2): implicated, IAGP PMID:31485280

Shown not to apply (1):
- RAD51 (RAD51 recombinase): not implicated, IAGP PMID:15924337

Further genes annotated to more specific terms (58):
AKT2, AMH, ARHGEF10L, ARID1A, BMP7, BSG, CABIN1, CAMK2N1, CASP6, CAV1, CCND1, CCND3, CCNE1, CCR5, CD44, CYP24A1, DUSP1, EDN1, EHF, HDAC3, HRAS, IL13, KISS1, KLK13, KRAS,
L1CAM, LETMD1, MAP2K1, MAP2K4, MAP2K6, MIR23B, MMP13, MT-CYB, MTUS1, MUC16, NCAM1, NCOA4, NME2, NRAS, PAK1, PRAME, PRKCA, PRKCI, PRKCZ, PTEN, PTK2, RHOA, RHOC, SIX1, SMAD2,
SOCS1, SOCS2, STK11, TFF1, TIMP4, TP53, VEGFD, WT1

Disease: ovary epithelial cancer
An ovarian cancer that is derives from ovarian surface epithelium.
Identifier: DOID:2152
Synonyms: epithelial tumor of ovary; malignant epithelial tumor of ovary; ovarian epithelial cancer; ovarian surface epithelial-stromal tumor
Parent terms: is a ovarian cancer; is a carcinoma; is a Glandular and Epithelial Neoplasms
Child terms with annotated genes: malignant ovarian surface epithelial-stromal neoplasm (58); ovarian endometrial cancer (1); Krukenberg carcinoma (1)
